Gene set: MAP3K6
Organism: Homo sapiens
Source: Harmonizome dataset KEA Substrates of Kinases
Set type: kinase
Association: substrate-kinase associations from low-throughput or high-throughput phosphoproteomics data
Measurement: association by data aggregation
mitogen-activated protein kinase kinase kinase 6. This gene encodes a serine/threonine protein kinase that forms a component of protein kinase-mediated signal transduction cascades. The encoded kinase participates in the regulation of vascular endothelial growth factor (VEGF) expression. Alternative splicing results in multiple transcript variants. [provided by RefSeq, Jul 2014] (NCBI Entrez Gene Database, 9064)
Link: http://www.ncbi.nlm.nih.gov/gene/9064

Genes (4):
- MAP3K6 (mitogen-activated protein kinase kinase kinase 6)
- MAPK8 (mitogen-activated protein kinase 8)
- MAP3K5 (mitogen-activated protein kinase kinase kinase 5)
- MAPK14 (mitogen-activated protein kinase 14)
